Organism: Homo sapiens
Source: Enrichr library lncHUB lncRNA Co-Expression
Set type: genes whose expression correlates most with the named gene across public RNA-seq samples
Resource: https://amp.pharm.mssm.edu/lnchub/

Genes (100):
- ACTN1 (actinin alpha 1)
- ADAM33 (ADAM metallopeptidase domain 33)
- AOC3 (amine oxidase copper containing 3)
- AOPEP (aminopeptidase O (putative))
- AP4E1 (adaptor related protein complex 4 subunit epsilon 1)
- ARHGAP10 (Rho GTPase activating protein 10)
- ASB2 (ankyrin repeat and SOCS box containing 2)
- ATL3 (atlastin GTPase 3)
- BAG2 (BAG cochaperone 2)
- C1QTNF2 (C1q and TNF related 2)
- C22orf23 (chromosome 22 open reading frame 23)
- C8orf88 (chromosome 8 open reading frame 88)
- CALHM5 (calcium homeostasis modulator family member 5)
- CASQ2 (calsequestrin 2)
- CAVIN1 (caveolae associated protein 1)
- CD200R1L (CD200 receptor 1 like)
- CDKN2C (cyclin dependent kinase inhibitor 2C)
- CEP162 (centrosomal protein 162)
- COL4A2 (collagen type IV alpha 2 chain)
- COL6A1 (collagen type VI alpha 1 chain)
- COL6A2 (collagen type VI alpha 2 chain)
- COLGALT1 (collagen beta(1-O)galactosyltransferase 1)
- CSRP1 (cysteine and glycine rich protein 1)
- DAPK3 (death associated protein kinase 3)
- DDR2 (discoidin domain receptor tyrosine kinase 2)
- DGKH (diacylglycerol kinase eta)
- DIAPH3 (diaphanous related formin 3)
- DTWD1 (DTW motif tRNA-uridine aminocarboxypropyltransferase 1)
- EBF1 (EBF transcription factor 1)
- EHBP1L1 (EH domain binding protein 1 like 1)
- EOGT (EGF domain specific O-linked N-acetylglucosamine transferase)
- FBLIM1 (filamin binding LIM protein 1)
- FBXL22 (F-box and leucine rich repeat protein 22)
- FEM1B (fem-1 homolog B)
- FGF7 (fibroblast growth factor 7)
- FHL3 (four and a half LIM domains 3)
- FLNA (filamin A)
- FLRT2 (fibronectin leucine rich transmembrane protein 2)
- GID4 (GID complex subunit 4 homolog)
- GIPC3 (GIPC PDZ domain containing family member 3)
- GNRH1 (gonadotropin releasing hormone 1)
- GPR21 (G protein-coupled receptor 21)
- GPX8 (glutathione peroxidase 8 (putative))
- HMCN2 (hemicentin 2)
- IHO1 (interactor of HORMAD1 1)
- ITGA5 (integrin subunit alpha 5)
- ITGA7 (integrin subunit alpha 7)
- ITGA8 (integrin subunit alpha 8)
- JPH2 (junctophilin 2)
- KANK2 (KN motif and ankyrin repeat domains 2)
- KCNMB1 (potassium calcium-activated channel subfamily M regulatory beta subunit 1)
- LAMA4 (laminin subunit alpha 4)
- LMOD1 (leiomodin 1)
- LPP (LIM domain containing preferred translocation partner in lipoma)
- LSM11 (LSM11, U7 small nuclear RNA associated)
- LYSMD4 (LysM domain containing 4)
- MAP3K20 (mitogen-activated protein kinase kinase kinase 20)
- MAP3K6 (mitogen-activated protein kinase kinase kinase 6)
- MAP7D3 (MAP7 domain containing 3)
- MAPK7 (mitogen-activated protein kinase 7)
- MFAP4 (microfibril associated protein 4)
- MICAL1 (microtubule associated monooxygenase, calponin and LIM domain containing 1)
- MRGPRF (MAS related GPR family member F)
- MSRB3 (methionine sulfoxide reductase B3)
- MYL9 (myosin light chain 9)
- MYLK (myosin light chain kinase)
- MYOCD (myocardin)
- NEURL1B (neuralized E3 ubiquitin protein ligase 1B)
- OLFML1 (olfactomedin like 1)
- OR5K2 (olfactory receptor family 5 subfamily K member 2)
- PDLIM7 (PDZ and LIM domain 7)
- PKN3 (protein kinase N3)
- PLN (phospholamban)
- PLXNA4 (plexin A4)
- PRC1 (protein regulator of cytokinesis 1)
- PRR30 (proline rich 30)
- PRRX1 (paired related homeobox 1)
- PTGIS (prostaglandin I2 synthase)
- RAB23 (RAB23, member RAS oncogene family)
- RAB9B (RAB9B, member RAS oncogene family)
- RASL12 (RAS like family 12)
- RBFOX2 (RNA binding fox-1 homolog 2)
- SBSPON (somatomedin B and thrombospondin type 1 domain containing)
- SGCA (sarcoglycan alpha)
- SHOX2 (SHOX homeobox 2)
- SLC9C1 (solute carrier family 9 member C1)
- SLMAP (sarcolemma associated protein)
- SMTN (smoothelin)
- SPEG (striated muscle enriched protein kinase)
- SYNC (syncoilin, intermediate filament protein)
- TAGLN (transgelin)
- TBX18 (T-box transcription factor 18)
- TGFB1I1 (transforming growth factor beta 1 induced transcript 1)
- TPM1 (tropomyosin 1)
- TPM2 (tropomyosin 2)
- TPM4 (tropomyosin 4)
- TRAF5 (TNF receptor associated factor 5)
- TUBB6 (tubulin beta 6 class V)
- VCL (vinculin)
- ZNF367 (zinc finger protein 367)

Gene list: TBX18-AS1
